Disease: mosaic variegated aneuploidy syndrome 3
Species: Rattus norvegicus
Database: Rat Genome Database disease ontology annotations
Description: A mosaic variegated aneuploidy syndrome that has material basis in homozygous mutation in the TRIP13 gene on chromosome 5p15 that results in no detectable TRIP13 protein.
Identifier: DOID:0080689
Synonyms: MVA3
Parent terms: is a autosomal recessive disease; is a mosaic variegated aneuploidy syndrome
Evidence codes: ISO sequence orthology

Genes annotated directly (1):
- Trip13 (thyroid hormone receptor interactor 13): ISO from OMIM; ISO from ClinVar PMID:17576681
